Galidia elegans: curated Gene Ontology annotations
Source: UniProt-GOA
Evidence codes: ISS sequence or structural similarity

mitochondrial inner membrane (cellular component, GO:0005743)
- MT-CYB (Cytochrome b): located in, ISS
